Relations of Homo sapiens HERC1 in MSigDB transcription factor motif sets, through Pathway Commons

HERC1 has its expression controlled by ATF3; FOXN1; GFI1; LEF1; NKX2-1; SP1; SRF.